positive regulation of meiotic DNA double-strand break formation
Homo sapiens, Gene Ontology annotations

Any process that activates or increases the frequency, rate or extent of meiotic DNA double-strand break formation.

Identifier: GO:1903343
Synonyms: up regulation of meiotic DNA double-strand break formation; up-regulation of meiotic DNA double-strand break formation; upregulation of meiotic DNA double-strand break formation
Parent terms: is a positive regulation of DNA metabolic process; is a positive regulation of cell cycle process; is a regulation of meiotic DNA double-strand break formation; is a positive regulation of reproductive process
Regulates: positively regulates meiotic DNA double-strand break formation
Aspect: biological process
Evidence codes: ISS sequence or structural similarity

Genes annotated directly (1):
- ANKRD31 (ankyrin repeat domain 31): involved in, ISS
